regulation of synapse maturation
Macaca mulatta, Gene Ontology annotations

Any process that modulates the extent of synapse maturation, the process that organizes a synapse so that it attains its fully functional state.

Identifier: GO:0090128
Parent terms: is a regulation of developmental process; is a regulation of synapse organization
Regulates: regulates synapse maturation
Child terms with annotated genes: positive regulation of synapse maturation (6); negative regulation of synapse maturation (2)
Aspect: biological process
Evidence codes: IEA electronic annotation

Genes annotated directly: involved in, IEA (13):
- AGO2 (argonaute RISC catalytic component 2)
- C1QL2 (complement C1q like 2)
- CNTNAP1 (contactin associated protein 1)
- DLGAP4 (DLG associated protein 4)
- FGF22 (fibroblast growth factor 22)
- FGF7 (fibroblast growth factor 7)
- NEFL (neurofilament light chain)
- NRN1 (neuritin 1)
- RELN (reelin)
- ROCK1 (Rho associated coiled-coil containing protein kinase 1)
- SEMA7A (semaphorin 7A)
- SNX27 (sorting nexin 27)
- YWHAZ (tyrosine 3-monooxygenase/tryptophan 5-monooxygenase activation protein zeta)

Further genes annotated to more specific terms (6):
- ANAPC2 (anaphase promoting complex subunit 2)
- ARHGEF15 (Rho guanine nucleotide exchange factor 15)
- CDC20 (cell division cycle 20)
- DAB2IP (DAB2 interacting protein)
- NEURL1 (neuralized E3 ubiquitin protein ligase 1)
- NEUROD2 (neuronal differentiation 2)
